GO term: spherical high-density lipoprotein particle
Species: Gallus gallus
Database: Gene Ontology annotations
Description: A mature high-density lipoprotein (HDL) particle, converted from discoidal HDL particles following the esterification of cholesterol in the particle by phosphatidylcholine-sterol O-acyltransferase (lecithin cholesterol acyltransferase; LCAT).
Identifier: GO:0034366
Synonyms: mature HDL; mature high-density lipoprotein particle; spherical HDL
Parent terms: is a high-density lipoprotein particle
Aspect: cellular component
Evidence codes: IBA biological aspect of ancestor; IEA electronic annotation

Genes annotated directly (3):
- APOC3 (apolipoprotein C3): part of, IBA
- CLU (clusterin): part of, IEA
- APOA1 (apolipoprotein AI): part of, IEA
